Organism: Homo sapiens
Source: miEAA, miRWalk GO mature

microRNAs (116):
hsa-let-7a-5p, hsa-let-7b-5p, hsa-let-7c-5p, hsa-let-7d-5p, hsa-miR-1-3p, hsa-miR-101-3p, hsa-miR-106a-5p, hsa-miR-106b-5p, hsa-miR-107, hsa-miR-10a-5p, hsa-miR-122-5p, hsa-miR-124-3p, hsa-miR-125a-5p, hsa-miR-126-3p, hsa-miR-1260b, hsa-miR-128-3p, hsa-miR-1301-3p, hsa-miR-130a-3p, hsa-miR-132-3p, hsa-miR-133a-3p, hsa-miR-134-5p, hsa-miR-138-5p, hsa-miR-140-5p, hsa-miR-141-3p, hsa-miR-143-3p,
hsa-miR-144-3p, hsa-miR-145-5p, hsa-miR-146b-3p, hsa-miR-147a, hsa-miR-150-5p, hsa-miR-155-5p, hsa-miR-15a-5p, hsa-miR-15b-5p, hsa-miR-16-5p, hsa-miR-17-5p, hsa-miR-182-5p, hsa-miR-185-5p, hsa-miR-18a-3p, hsa-miR-18a-5p, hsa-miR-192-5p, hsa-miR-193b-3p, hsa-miR-195-5p, hsa-miR-196a-5p, hsa-miR-196b-5p, hsa-miR-19a-3p, hsa-miR-200b-3p, hsa-miR-200c-3p, hsa-miR-204-5p, hsa-miR-205-5p, hsa-miR-20a-5p,
hsa-miR-20b-5p, hsa-miR-21-5p, hsa-miR-218-5p, hsa-miR-222-3p, hsa-miR-23a-3p, hsa-miR-23b-3p, hsa-miR-24-3p, hsa-miR-26a-5p, hsa-miR-26b-5p, hsa-miR-27a-3p, hsa-miR-296-3p, hsa-miR-29a-3p, hsa-miR-29b-3p, hsa-miR-29c-3p, hsa-miR-301a-3p, hsa-miR-302a-3p, hsa-miR-302d-3p, hsa-miR-30a-3p, hsa-miR-30a-5p, hsa-miR-30c-5p, hsa-miR-320a-3p, hsa-miR-324-3p, hsa-miR-324-5p, hsa-miR-328-3p, hsa-miR-330-3p,
hsa-miR-335-5p, hsa-miR-339-5p, hsa-miR-34a-5p, hsa-miR-34b-3p, hsa-miR-34b-5p, hsa-miR-361-5p, hsa-miR-3620-3p, hsa-miR-372-3p, hsa-miR-373-3p, hsa-miR-375-3p, hsa-miR-378a-3p, hsa-miR-378a-5p, hsa-miR-383-5p, hsa-miR-409-3p, hsa-miR-423-3p, hsa-miR-424-5p, hsa-miR-425-5p, hsa-miR-484, hsa-miR-500a-5p, hsa-miR-503-5p, hsa-miR-504-5p, hsa-miR-519a-3p, hsa-miR-520c-3p, hsa-miR-520g-3p, hsa-miR-520h,
hsa-miR-532-3p, hsa-miR-615-3p, hsa-miR-633, hsa-miR-652-3p, hsa-miR-7-5p, hsa-miR-744-5p, hsa-miR-769-5p, hsa-miR-9-5p, hsa-miR-92a-3p, hsa-miR-92b-3p, hsa-miR-93-3p, hsa-miR-93-5p, hsa-miR-935, hsa-miR-96-5p, hsa-miR-98-5p, hsa-miR-99a-5p

microRNA set: GO0031093 platelet alpha granule lumen
